Organism: Homo sapiens
Source: singleCellBase
Tissue: Placentas

Markers, PMID 28830992 (4):
COL1A1, COL3A1, THY1, VIM

Cell type: Stromal cells, Placentas
Papers: Integrative single-cell and cell-free plasma RNA transcriptomics elucidates placental cellular dynamics
